Organism: Schizosaccharomyces pombe
Source: PomBase single-locus phenotype annotations

Genes whose perturbation gives this phenotype (4):
- pcr1 (DNA-binding transcription factor Pcr1): pcr1delta (deletion, cell growth assay) PMID:16141205
- glo1 (glyoxalase I glo1): glo1delta (deletion, cell growth assay) PMID:24758716; glo1delta (deletion, cell growth assay) PMID:15042280
- sty1 (mitogen-activated protein kinase Sty1): sty1delta (deletion, cell growth assay) PMID:16141205
- pap1 (DNA-binding transcription factor, oxidative stress-responsive Pap1/Caf3): pap1delta (deletion, cell growth assay) PMID:16141205

Phenotype: sensitive to methylglyoxal
A phenotype observed in the vegetative growth phase of the life cycle in which cells show increased sensitivity to methylglyoxal. Cells stop growing (and may die) at a concentration of methylglyoxal that allows wild type cells to grow.
Identifier: FYPO:0003408
Synonyms: hypersensitive to methylglyoxal; sensitive to methylglyoxal during vegetative growth
Parent terms: is a increased sensitivity to chemical during vegetative growth
